Organism: Mus musculus
Source: Alliance of Genome Resources disease annotations
Evidence codes: IEA electronic annotation

Associated genes (1):
- Pex6 (peroxisomal biogenesis factor 6): implicated via orthology, IEA based on PEX6 (Hsa)

Disease: peroxisome biogenesis disorder 4B
A peroxisomal biogenesis disorder that is characterized by the overlapping phenotypes of neonatal adrenoleukodystrophy and infantile Refsum disease and that has material basis in homozygous or compound heterozygous mutation in the PEX6 gene on chromosome 6p21.1, or overexpression of a heterozygous mutation in PEX6 due to allelic expression imbalance resulting from a polymorphism on the mutant allele in the PEX6 3-prime UTR.
Identifier: DOID:0081433
Synonyms: PBD4B; SCABD1; spinocerebellar ataxia with blindness and deafness 1
Parent terms: is a autosomal dominant disease; is a autosomal recessive disease; is a peroxisomal biogenesis disorder
